# NCI-H1355

Organism: Homo sapiens
Source: Harmonizome dataset COSMIC Cell Line Gene Mutation Profiles
Set type: cell line
Association: gene-cell line associations by mutation of gene in cell line
Measurement: gene mutation by data aggregation

Genes (575):
ARL9 DPP10 TMEM18 PHLDB2 SERBP1 SACK1H KEAP1 MUC5AC TCP10L3 RHBDF2 KCNH6 CCNY OR4M1 OSCAR CCNDBP1 ZNF526 CDHR2 LGALS14 LINGO2 CLEC2A SLITRK2 CD1D RGL2 ZNF283 PRPF31
FAM170B SETD3 NXNL1 SLC44A4 NBPF10 TBC1D10C LZTS1 RYR2 CD163L1 UBTD1 TOX2 ZIC1 TRIM64C SLC25A27 RIOK2 ERBIN DGKI RHBG AOC2 TUBAL3 GABRB2 ALDH5A1 PLSCR5 PTPRO OR51J1
TTLL10 CSNK1E PDRG1 PNPT1 PRG4 SHMT2 PARP12 SCG2 DCUN1D4 KIF16B BIN1 FOXF1 ADAM32 PLEKHH2 SYNE1 ZNF217 TRPM3 B4GALNT4 ZNF222 TTLL7 KRTAP4-7 NOMO1 ANKRD30B HNRNPF MMP2
FKBP10 ATAD5 MAP1A SORBS1 DSEL MXRA8 MS4A5 ZDHHC17 TNR ERCC2 TTN KCNA5 CHD5 SMYD2 HMGCS1 ZNF654 CDK12 FH OTOGL SH3RF1 OBI1 NALF2 SLC3A1 BDH2 POLN
INPP4B TRPV5 CC2D1B SOAT2 SDR42E1 NLRP2 MYH14 GPR108 MUC16 MDH1B TMEM130 DDX11 ANKRD17 TMEM132B SF1 MED12L LOXHD1 ADGRE4P SLITRK3 MKRN3 PRKCB TNFRSF14 TAOK2 CPA5 DMBT1
DNAH11 COLEC10 KIR2DL3 MUS81 TLK1 OTUD6B MUC12 LRRIQ3 ZNF362 FNDC8 DLGAP5 ANKRD36C LRRC46 PCDHB16 HR ABCA10 RIMBP2 KIF21B ZSCAN4 WDFY1 SLFN11 BOD1L1 DIP2A CHRNA6 PATJ
GPR37L1 OR1J4 EVPL MICB ASIC1 FYB1 ECHS1 FAM171A1 WARS2 VPS52 COL24A1 CYB5B RPS20 EHBP1 CACNA1C ATP2A1 UVSSA SIRT2 ENAM LYAR SAFB2 AXDND1 DOK6 ROBO2 NDC1
MSR1 TSHZ3 AKR1B10 DPYS NOBOX THADA CLCNKB CACNG3 GRHL3 SLC16A4 PRRC2C AKAP13 COL20A1 CNTN5 LMTK3 ACTG2 LRRC42 KCNK10 DNAH3 RGPD3 NSUN5 TRIM17 MEAK7 ATP2A3 TCF7L2
ALPK2 CD38 ARHGEF10L PSG8 TTLL8 MUC19 BABAM1 FOXD4 RIN1 JMJD7-PLA2G4B DLG2 HOMER1 NOM1 DAB2 C3 SPO11 GOLGA8IP EPHA10 RARRES1 SIRAL1 SHISA9 GLRX5 CR1 USP33 MELTF
LPIN1 CERKL GPR78 HYDIN HHLA1 TNS1 MAP3K2 TIAM2 PRDM15 CSMD3 PNKD SEMA7A SLC1A3 IRS4 PCDHA6 EGFR KRAS LRRTM3 ADPGK ZNF106 USP53 RAD1 EVI5 BCL3 PDXDC2P-NPIPB14P
TP53 IFT80 E2F7 TMIGD1 KRTAP13-2 SETBP1 GPANK1 VSX2 MROH2B ACSF2 ENO1 AREL1 FRMD6 PLEKHA2 HELB DCAF17 DMGDH ACP6 SAP130 CDON AGGF1 TACR2 OR13C5 PNMA5 TSPAN11
TCP10L2 PGLYRP3 DNAH17 SLC9C1 DACH1 EGFLAM PDPR GRM8 MRPS17 TNRC6A IGSF3 MCF2L CACNA1G UNC45B MTA3 MAP3K9 DRAM2 CDK5RAP2 ARHGAP6 USH2A ZNF239 EPHA3 UMODL1 NRAP RP1L1
BRSK2 HLA-DQB1 OR52A1 PTPRE DNAH9 BPTF HLA-DPA1 ITGA5 BRCA2 GDPD4 ONECUT2 CLCNKA CEP72 NIPBL HSPA12A INHBA VCX WNT3 CYP3A5 CD36 STIL TBC1D10B CAGE1 UPF2 WFDC1
NLRP5 PSMB11 CASR SAMD4B MUC6 ZNF628 CACNA2D4 GLS2 TMED5 KRT28 OR51L1 MYH8 ARFGAP3 SSC5D MYBPC2 SVEP1 MTMR8 NES MYO1C PCDHA5 TRIM49 ALG2 SECISBP2 NFATC4 MYH11
ZDHHC7 PKP2 FBXO42 CDC5L POP1 MICAL1 AHI1 CNTN6 MAGEB6 DUOX1 TSLP MAT1A TAB2 TPH1 ZFX NEB LRP12 COQ8A HECTD1 ZSWIM8 DUSP16 RANBP17 ANK2 FGGY OR2T33
ANK1 ANKRD30A CCDC88A GRM3 MTRF1 PDSS1 PIP4K2A FGD4 ZFHX4 CSMD1 TECTA KLHL25 GBA2 SIRT1 MYO19 IRF3 IQCH FKTN ZNF716 OR4C46 PTCH2 ARAF THBS2 MYH2 PLA2G5
OCRL OXTR CRP ANXA7 GBP6 KCNH1 CATSPERT ZNF518A SAXO6 HTT FN3K TASOR CRNKL1 FMN1 DTHD1 CREM PCDHB11 MFSD12 TNN TLL1 PPFIA4 MYO3A ACTC1 RTP1 MUC5B
FMO6P SYT11 ELOVL7 SGCD RANBP10 PPFIA3 ABHD13 MAP2K3 WDFY2 TPH2 AGXT2 ZNF107 PRX CDH12 DNAJC6 KIF20A SLC7A5 KMT2C ALMS1 PDE4D ZNF37A OR4A47 MOGAT3 LAMB3 CHTF18
PUS7 CAPN12 STXBP5 CREB3L3 H3-5 NLK IPO8 SNX31 OR4K5 LAMB4 EFCAB5 MT1E UBXN2B NUP93 PCLO SLC35G1 KLHDC4 CRHR2 CST6 CACNA1H NCAN BDNF GNA13 THSD7A NSD2
PPP1R15A NLRP9 RNASEH1 SRSF7 HERC2 AGAP7P CD151 MAP7D2 TOMM20 NUP155 NBPF14 LCA10 NRDC NRIP1 ZNF543 ROCK2 MIIP COL6A3 SPTA1 IL16 SCN8A IDUA GALM CDCP2 OR2G2
EPS15 SPTBN5 UGT1A7 GTF3C3 H3C1 CFAP46 CACNA2D1 F2RL3 SI UBR4 GADD45B PCDH15 CDH10 DCDC2C CECR2 TRMT5 GLI2 UACA MYO10 CCL16 TSGA13 BCOR APLP2 BDKRB1 SYNE2
SLC27A5 EIF2AK4 APOBEC4 MYO18A GH2 PLOD1 VWC2L LARP4 GALNT15 TNNI3K CDCA8 AHNAK2 TMT1B BCAT2 CUBN IL5 ERG PLXNA4 INTS11 TUT4 ARHGAP22 LRRTM4 CR1L FIG4 VCX3B
TXK CNTNAP5 KIR3DL1 SLC38A8 ELMO3 HTR7 MIB2 GALNT17 OLFM3 MEIS1 RET DNAH7 ALK OXR1 CIDEA TSNARE1 SLC18A1 OR6N1 EPPK1 RIT2 DRD2 RAG1 LRP6 TG OR10T2
